Organism: Homo sapiens
Source: Enrichr library Jensen TISSUES (part 5 of 5)
Set type: genes or proteins expressed in a tissue or cell type
Resource: http://tissues.jensenlab.org/

Genes, continued:
SPATA31G1, SPATA32, SPATA33, SPATA45, SPATA6, SPATA6L, SPATA7, SPATA9, SPATC1, SPATC1L, SPATS2, SPATS2L, SPC24, SPC25, SPCS1, SPCS2, SPCS3, SPDL1, SPDYA, SPDYC, SPECC1, SPEF1, SPEF2, SPEG, SPEN,
SPG11, SPG21, SPG7, SPHK1, SPHK2, SPI1, SPIC, SPICE1, SPIDR, SPIN1, SPIN2A, SPIN2B, SPIN3, SPIN4, SPINDOC, SPINK1, SPINK2, SPINK4, SPINK5, SPINK6, SPINK8, SPINT1, SPINT2, SPIRE1, SPMAP1,
SPMIP10, SPMIP3, SPMIP4, SPMIP5, SPMIP7, SPMIP8, SPMIP9, SPN, SPNS1, SPNS2, SPNS3, SPOCK1, SPOCK2, SPON2, SPOP, SPOPL, SPOUT1, SPP1, SPPL2A, SPPL3, SPR, SPRED1, SPRED2, SPRING1, SPRTN,
SPRY1, SPRY2, SPRY3, SPRYD3, SPRYD4, SPRYD7, SPSB1, SPSB3, SPTA1, SPTAN1, SPTB, SPTBN1, SPTBN2, SPTBN4, SPTLC1, SPTLC2, SPTLC3, SPTSSA, SPTY2D1, SPX, SQLE, SQOR, SQSTM1, SRA1, SRARP,
SRBD1, SRC, SRCAP, SRD5A1, SRD5A3, SREBF1, SREBF2, SREK1, SREK1IP1, SRF, SRFBP1, SRGAP2, SRGAP3, SRGN, SRI, SRL, SRM, SRMS, SRP14, SRP19, SRP54, SRP68, SRP72, SRP9, SRPK1,
SRPK2, SRPK3, SRPRA, SRPRB, SRPX2, SRR, SRRD, SRRM1, SRRM2, SRRM3, SRRM4, SRRT, SRSF1, SRSF10, SRSF11, SRSF12, SRSF2, SRSF3, SRSF4, SRSF5, SRSF6, SRSF7, SRSF9, SRY, SS18,
SS18L1, SS18L2, SSB, SSBP1, SSBP2, SSBP3, SSBP4, SSC5D, SSH1, SSH2, SSH3, SSMEM1, SSNA1, SSR1, SSR2, SSR3, SSR4, SSRP1, SSTR4, SSU72, SSX2IP, ST13, ST14, ST18, ST20,
ST3GAL1, ST3GAL2, ST3GAL3, ST3GAL4, ST3GAL5, ST3GAL6, ST6GAL1, ST6GAL2, ST6GALNAC1, ST6GALNAC2, ST6GALNAC3, ST6GALNAC4, ST6GALNAC6, ST7, ST7-OT4, ST7L, ST8SIA1, ST8SIA4, ST8SIA5, ST8SIA6, STAB1, STAB2, STAC, STAC2, STAC3,
STAG1, STAG2, STAG3, STAM, STAM2, STAMBP, STAMBPL1, STAP1, STAP2, STAR, STARD10, STARD13, STARD3, STARD3NL, STARD4, STARD5, STARD7, STARD8, STARD9, STAT1, STAT2, STAT3, STAT4, STAT5A, STAT5B,
STAT6, STATH, STAU1, STAU2, STBD1, STC1, STC2, STEAP2, STEAP3, STEAP4, STEEP1, STIL, STIM1, STIM2, STIMATE-MUSTN1, STING1, STIP1, STK10, STK11, STK11IP, STK16, STK17A, STK17B, STK25, STK26,
STK32A, STK32B, STK32C, STK35, STK36, STK38, STK38L, STK39, STK4, STK40, STMN1, STMN3, STMN4, STN1, STOM, STOML1, STOML2, STOML3, STON2, STOX1, STOX2, STPG1, STPG4, STRA13, STRA8,
STRADB, STRAP, STRBP, STRC, STRIP1, STRIP2, STRN, STRN3, STRN4, STS, STT3A, STT3B, STUB1, STX10, STX11, STX12, STX16, STX17, STX18, STX19, STX1A, STX2, STX3, STX4, STX5,
STX6, STX7, STX8, STXBP1, STXBP2, STXBP3, STXBP4, STXBP5, STXBP6, STYK1, STYX, STYXL1, STYXL2, SUB1, SUCLA2, SUCLG1, SUCLG2, SUCNR1, SUCO, SUDS3, SUFU, SUGCT, SUGP1, SUGP2, SUGT1,
SULF1, SULF2, SULT1A1, SULT1A2, SULT1A4, SULT1B1, SULT1C3, SULT1E1, SULT2B1, SULT4A1, SUMF1, SUMF2, SUMO1, SUMO2, SUMO3, SUMO4, SUN2, SUOX, SUPT16H, SUPT20H, SUPT3H, SUPT4H1, SUPT5H, SUPT6H, SUPT7L,
SUPV3L1, SURF1, SURF2, SURF4, SURF6, SUSD1, SUSD3, SUSD4, SUSD5, SUSD6, SUV39H1, SUV39H2, SUZ12, SV2A, SV2B, SV2C, SVBP, SVEP1, SVIL, SVIP, SVOP, SVOPL, SWAP70, SWI5, SWT1,
SYAP1, SYBU, SYCE2, SYCN, SYCP2L, SYCP3, SYDE1, SYF2, SYK, SYMPK, SYN1, SYNC, SYNCRIP, SYNDIG1L, SYNE1, SYNE2, SYNE3, SYNGR1, SYNGR2, SYNGR4, SYNJ1, SYNJ2, SYNM, SYNPO, SYNRG,
SYPL1, SYPL2, SYT10, SYT11, SYT12, SYT13, SYT14, SYT15, SYT16, SYT17, SYT2, SYT4, SYT5, SYT6, SYT8, SYTL1, SYTL2, SYTL3, SYTL4, SYTL5, SYVN1, SZRD1, SZT2, TAAR1, TAB1,
TAB2, TAB3, TAC1, TACC1, TACC2, TACC3, TACO1, TACSTD2, TADA1, TADA2A, TADA2B, TADA3, TAF1, TAF10, TAF11, TAF12, TAF13, TAF15, TAF1A, TAF1B, TAF1C, TAF1D, TAF1L, TAF2, TAF3,
TAF4, TAF4B, TAF5, TAF5L, TAF6, TAF6L, TAF7, TAF8, TAF9, TAF9B, TAFA2, TAFA4, TAFA5, TAFAZZIN, TAGAP, TAGLN, TAGLN2, TAL1, TAL2, TALDO1, TAMALIN, TAMM41, TANC2, TANGO2, TANGO6,
TANK, TAOK1, TAOK2, TAOK3, TAP1, TAPBP, TAPBPL, TAPT1, TARBP1, TARBP2, TARDBP, TARM1, TARS1, TARS2, TARS3, TAS1R1, TAS2R41, TAS2R60, TASL, TASOR, TASOR2, TASP1, TATDN1, TATDN2, TATDN3,
TAX1BP1, TAX1BP3, TBATA, TBC1D1, TBC1D10A, TBC1D10B, TBC1D10C, TBC1D12, TBC1D13, TBC1D14, TBC1D15, TBC1D16, TBC1D17, TBC1D19, TBC1D2, TBC1D20, TBC1D21, TBC1D22A, TBC1D22B, TBC1D23, TBC1D24, TBC1D25, TBC1D26, TBC1D28, TBC1D2B,
TBC1D3, TBC1D30, TBC1D31, TBC1D3B, TBC1D3C, TBC1D3F, TBC1D3H, TBC1D4, TBC1D5, TBC1D7, TBC1D8, TBC1D8B, TBC1D9, TBC1D9B, TBCA, TBCB, TBCC, TBCCD1, TBCD, TBCE, TBCEL, TBCK, TBK1, TBKBP1, TBL1X,
TBL1XR1, TBL1Y, TBL2, TBL3, TBP, TBPL1, TBPL2, TBX18, TBX2, TBX21, TBX22, TBX3, TBX4, TBX5, TBXAS1, TBXT, TC2N, TCAF1, TCAF2, TCAIM, TCEA1, TCEA2, TCEA3, TCEAL1, TCEAL3,
TCEAL4, TCEAL5, TCEAL6, TCEAL7, TCEAL8, TCEAL9, TCEANC, TCEANC2, TCERG1, TCF12, TCF19, TCF20, TCF21, TCF25, TCF3, TCF4, TCF7, TCF7L1, TCF7L2, TCFL5, TCHH, TCHP, TCIM, TCIRG1, TCL1A,
TCL1B, TCN1, TCN2, TCOF1, TCP1, TCP10L2, TCP11L1, TCP11L2, TCTA, TCTN1, TCTN2, TCTN3, TDG, TDO2, TDP1, TDP2, TDRD1, TDRD10, TDRD12, TDRD15, TDRD3, TDRD5, TDRD7, TDRD9, TDRKH,
TDRP, TEAD3, TEC, TECPR1, TECPR2, TECR, TECRL, TEDC1, TEDC2, TEFM, TEK, TEKT1, TEKT2, TEKT5, TEKTIP1, TEKTL1, TELO2, TENM2, TENT2, TENT4A, TENT4B, TENT5A, TENT5C, TEP1, TEPSIN,
TERB2, TERF1, TERF2, TERF2IP, TERT, TES, TESC, TESK1, TESK2, TESMIN, TESPA1, TET1, TET2, TET3, TEX10, TEX11, TEX13B, TEX14, TEX2, TEX22, TEX26, TEX261, TEX264, TEX29, TEX30,
TEX35, TEX47, TEX56P, TEX9, TF, TFAM, TFAP2B, TFAP2C, TFAP4, TFB1M, TFB2M, TFCP2, TFDP1, TFDP2, TFE3, TFEB, TFEC, TFF1, TFF3, TFG, TFIP11, TFPI, TFPI2, TFPT, TFR2,
TFRC, TGDS, TGFA, TGFB1, TGFB1I1, TGFB3, TGFBI, TGFBR1, TGFBR2, TGFBR3, TGFBRAP1, TGIF1, TGIF2, TGIF2LY, TGM1, TGM2, TGM5, TGM7, TGOLN2, TGS1, THADA, THAP1, THAP10, THAP11, THAP12,
THAP2, THAP3, THAP4, THAP5, THAP6, THAP7, THAP9, THBD, THBS1, THBS2, THBS3, THBS4, THEM4, THEM6, THEMIS, THEMIS2, THG1L, THNSL1, THNSL2, THOC1, THOC2, THOC3, THOC5, THOC6, THOC7,
THOP1, THRA, THRAP3, THRB, THRSP, THSD1, THSD4, THSD7B, THUMPD1, THUMPD2, THUMPD3, THY1, THYN1, TIA1, TIAL1, TIAM1, TIAM2, TICAM1, TICAM2, TICRR, TIFA, TIGAR, TIGD1, TIGD2, TIGD3,
TIGD4, TIGD5, TIGD6, TIGD7, TIMCC, TIMD4, TIMELESS, TIMM10, TIMM10B, TIMM13, TIMM17A, TIMM17B, TIMM21, TIMM22, TIMM23B, TIMM29, TIMM44, TIMM50, TIMM8A, TIMM8B, TIMM9, TIMMDC1, TIMP1, TIMP2, TIMP3,
TINAG, TINF2, TIPARP, TIPE2, TIPE3, TIPIN, TIPRL, TIRAP, TJAP1, TJP1, TJP2, TK1, TK2, TKFC, TKT, TKTL2, TLCD3A, TLCD3B, TLCD4, TLDC2, TLE1, TLE3, TLE4, TLE5, TLK1,
TLK2, TLN1, TLN2, TLNRD1, TLR1, TLR2, TLR4, TLR5, TLR6, TLR7, TLR8, TLR9, TLX2, TLX3, TM2D1, TM2D2, TM2D3, TM4SF1, TM4SF5, TM6SF1, TM6SF2, TM7SF2, TM7SF3, TM9SF1, TM9SF2,
TM9SF3, TM9SF4, TMA16, TMA7, TMBIM1, TMBIM4, TMBIM6, TMC1, TMC2, TMC3, TMC4, TMC5, TMC6, TMC7, TMC8, TMCC1, TMCC2, TMCC3, TMCO1, TMCO4, TMCO6, TMED1, TMED10, TMED2, TMED3,
TMED4, TMED5, TMED8, TMED9, TMEFF2, TMEM101, TMEM102, TMEM106A, TMEM106B, TMEM106C, TMEM107, TMEM109, TMEM11, TMEM115, TMEM116, TMEM117, TMEM119, TMEM120B, TMEM121, TMEM123, TMEM126A, TMEM126B, TMEM127, TMEM128, TMEM129,
TMEM130, TMEM131, TMEM131L, TMEM132B, TMEM132C, TMEM132E-DT, TMEM134, TMEM135, TMEM138, TMEM139, TMEM140, TMEM141, TMEM143, TMEM144, TMEM145, TMEM147, TMEM14A, TMEM14B, TMEM14C, TMEM14EP, TMEM150A, TMEM150B, TMEM151A, TMEM154, TMEM156,
TMEM160, TMEM161A, TMEM161B, TMEM163, TMEM164, TMEM165, TMEM167A, TMEM167B, TMEM168, TMEM17, TMEM170A, TMEM170B, TMEM171, TMEM175, TMEM176A, TMEM176B, TMEM177, TMEM178A, TMEM179B, TMEM18, TMEM181, TMEM183A, TMEM184B, TMEM184C, TMEM185A,
TMEM192, TMEM196, TMEM198, TMEM200A, TMEM200C, TMEM201, TMEM203, TMEM204, TMEM205, TMEM208, TMEM209, TMEM212, TMEM214, TMEM216, TMEM217, TMEM218, TMEM219, TMEM220, TMEM222, TMEM223, TMEM225, TMEM229A, TMEM230, TMEM231, TMEM233,
TMEM234, TMEM237, TMEM242, TMEM243, TMEM244, TMEM245, TMEM248, TMEM25, TMEM252, TMEM254, TMEM255A, TMEM255B, TMEM256, TMEM258, TMEM259, TMEM260, TMEM263, TMEM266, TMEM267, TMEM268, TMEM273, TMEM31, TMEM33, TMEM35B, TMEM38A,
TMEM38B, TMEM39A, TMEM39B, TMEM40, TMEM41A, TMEM41B, TMEM42, TMEM43, TMEM44, TMEM45A, TMEM47, TMEM50A, TMEM50B, TMEM51-AS2, TMEM52, TMEM52B, TMEM53, TMEM59, TMEM59L, TMEM60, TMEM61, TMEM62, TMEM63A, TMEM63B, TMEM63C,
TMEM64, TMEM65, TMEM67, TMEM68, TMEM69, TMEM70, TMEM71, TMEM74, TMEM74B, TMEM79, TMEM80, TMEM86B, TMEM87A, TMEM87B, TMEM88, TMEM8B, TMEM9, TMEM92, TMEM94, TMEM97, TMEM98, TMEM9B, TMF1, TMIE, TMIGD1,
TMIGD2, TMLHE, TMOD1, TMOD3, TMPO, TMPPE, TMPRSS11A, TMPRSS11B, TMPRSS11F, TMPRSS12, TMPRSS15, TMPRSS3, TMPRSS4, TMPRSS7, TMSB10, TMSB4X, TMSB4Y, TMT1A, TMTC1, TMTC2, TMTC3, TMTC4, TMUB1, TMUB2, TMX1,
TMX2, TMX3, TMX4, TNC, TNFAIP1, TNFAIP2, TNFAIP3, TNFAIP6, TNFAIP8, TNFRSF10A, TNFRSF10B, TNFRSF10C, TNFRSF10D, TNFRSF11A, TNFRSF11B, TNFRSF12A, TNFRSF13B, TNFRSF13C, TNFRSF14, TNFRSF17, TNFRSF18, TNFRSF1A, TNFRSF1B, TNFRSF21, TNFRSF25,
TNFSF10, TNFSF11, TNFSF12, TNFSF13B, TNFSF14, TNFSF15, TNFSF18, TNFSF4, TNFSF8, TNFSF9, TNIK, TNIP1, TNIP2, TNIP3, TNK1, TNK2, TNKS, TNKS2, TNMD, TNN, TNNC2, TNNI1, TNNI2, TNNT3, TNPO1,
TNPO2, TNPO3, TNR, TNRC18, TNRC6A, TNRC6C, TNS1, TNS3, TNS4, TOB1, TOB2, TOE1, TOGARAM1, TOGARAM2, TOLLIP, TOM1, TOM1L1, TOM1L2, TOMM20, TOMM20L, TOMM22, TOMM34, TOMM40, TOMM40L, TOMM5,
TOMM6, TOMM7, TOMM70, TONSL, TOP1, TOP1MT, TOP2A, TOP2B, TOP3A, TOP6BL, TOPAZ1, TOPBP1, TOPORS, TOR1A, TOR1AIP1, TOR1AIP2, TOR1B, TOR2A, TOR3A, TOR4A, TOX, TOX4, TP53, TP53AIP1, TP53BP1,
TP53BP2, TP53I11, TP53I13, TP53I3, TP53INP1, TP53INP2, TP53RK, TP63, TP73, TPBG, TPCN1, TPCN2, TPD52, TPD52L1, TPD52L2, TPD52L3, TPGS2, TPH1, TPH2, TPI1, TPK1, TPM1, TPM2, TPM3, TPM4,
TPMT, TPP1, TPP2, TPPP2, TPR, TPRA1, TPRG1, TPRG1L, TPRKB, TPRN, TPRX1, TPSAB1, TPSD1, TPST1, TPST2, TPT1, TPX2, TRA2A, TRA2B, TRABD, TRABD2A, TRADD, TRAF1, TRAF2, TRAF3,
TRAF3IP2, TRAF3IP3, TRAF4, TRAF5, TRAF6, TRAF7, TRAFD1, TRAIP, TRAK1, TRAK2, TRAM1, TRAM2, TRANK1, TRAP1, TRAPPC1, TRAPPC10, TRAPPC11, TRAPPC12, TRAPPC13, TRAPPC14, TRAPPC2, TRAPPC2L, TRAPPC3, TRAPPC4, TRAPPC5,
TRAPPC6A, TRAPPC6B, TRAPPC8, TRAPPC9, TRAT1, TRDMT1, TREM1, TREM2, TREML1, TREML2, TREML4, TRERF1, TREX1, TRH, TRIAP1, TRIB1, TRIB2, TRIB3, TRIM10, TRIM11, TRIM13, TRIM14, TRIM16L, TRIM21, TRIM22,
TRIM23, TRIM24, TRIM25, TRIM27, TRIM28, TRIM3, TRIM33, TRIM35, TRIM37, TRIM38, TRIM41, TRIM42, TRIM43, TRIM44, TRIM47, TRIM5, TRIM50, TRIM51, TRIM52, TRIM54, TRIM55, TRIM56, TRIM58, TRIM59, TRIM60,
TRIM61, TRIM62, TRIM63, TRIM64C, TRIM65, TRIM66, TRIM67, TRIM68, TRIM69, TRIM7, TRIM71, TRIM8, TRIML2, TRIO, TRIOBP, TRIP10, TRIP11, TRIP12, TRIP13, TRIP4, TRIP6, TRIQK, TRIR, TRIT1, TRMO,
TRMT1, TRMT10A, TRMT10B, TRMT10C, TRMT11, TRMT112, TRMT13, TRMT1L, TRMT2A, TRMT2B, TRMT44, TRMT5, TRMT6, TRMT61A, TRMT61B, TRMT9B, TRMU, TRNAU1AP, TRNT1, TRO, TROAP, TRPA1, TRPC1, TRPC4AP, TRPC7,
TRPM1, TRPM2, TRPM5, TRPM6, TRPM7, TRPM8, TRPS1, TRPT1, TRPV2, TRPV6, TRRAP, TRUB1, TRUB2, TSACC, TSC1, TSC2, TSC22D1, TSC22D2, TSC22D3, TSC22D4, TSEN15, TSEN2, TSEN34, TSEN54, TSFM,
TSG101, TSGA10, TSGA13, TSHR, TSHZ1, TSHZ2, TSHZ3, TSKS, TSKU, TSLIG1, TSLIG2, TSLIG3A, TSLIG3B, TSLIG3C, TSN, TSNARE1, TSNAX, TSNAXIP1, TSPAN12, TSPAN13, TSPAN14, TSPAN15, TSPAN16, TSPAN17, TSPAN2,
TSPAN3, TSPAN31, TSPAN32, TSPAN33, TSPAN4, TSPAN5, TSPAN9, TSPEAR, TSPO, TSPO2, TSPOAP1, TSPYL1, TSPYL2, TSPYL4, TSR1, TSR2, TSR3, TSSC4, TSSK1B, TSSK3, TSSK4, TST, TSTD1, TSTD2, TTBK1,
TTBK2, TTC1, TTC12, TTC13, TTC14, TTC16, TTC17, TTC19, TTC21A, TTC21B, TTC22, TTC23, TTC24, TTC27, TTC28, TTC3, TTC31, TTC32, TTC33, TTC38, TTC39B, TTC39C, TTC4, TTC5, TTC7A,
TTC7B, TTC8, TTC9, TTC9B, TTC9C, TTF1, TTF2, TTI1, TTI2, TTK, TTL, TTLL1, TTLL10, TTLL11, TTLL12, TTLL13, TTLL2, TTLL4, TTLL5, TTLL6, TTLL8, TTLL9, TTN, TTPAL, TTR,
TTYH1, TTYH2, TTYH3, TUB, TUBA1A, TUBA1B, TUBA1C, TUBA3C, TUBA3E, TUBA4A, TUBA8, TUBAL3, TUBB, TUBB1, TUBB2A, TUBB2B, TUBB3, TUBB4A, TUBB4B, TUBB6, TUBB8, TUBD1, TUBE1, TUBG1, TUBG2,
TUBGCP2, TUBGCP3, TUBGCP4, TUBGCP5, TUBGCP6, TUFM, TUFT1, TULP3, TULP4, TUSC2, TUSC3, TUT1, TUT4, TUT7, TVP23A, TWF1, TWF2, TWNK, TWSG1, TXK, TXLNA, TXLNG, TXN, TXN2, TXNDC11,
TXNDC12, TXNDC15, TXNDC16, TXNDC17, TXNDC2, TXNDC5, TXNDC8, TXNDC9, TXNIP, TXNL1, TXNL4A, TXNL4B, TXNRD1, TXNRD2, TXNRD3, TYK2, TYMP, TYMS, TYMSOS, TYROBP, TYRP1, TYSND1, TYW1, TYW2, TYW3,
TYW5, U2AF1, U2AF1L4, U2AF2, U2SURP, UAP1, UAP1L1, UBA1, UBA2, UBA3, UBA5, UBA52, UBA6, UBA7, UBAC1, UBAC2, UBALD1, UBALD2, UBAP1, UBAP2, UBAP2L, UBASH3A, UBASH3B, UBB, UBC,
UBE2A, UBE2B, UBE2C, UBE2D1, UBE2D2, UBE2D3, UBE2D4, UBE2E1, UBE2E2, UBE2E3, UBE2F, UBE2G1, UBE2H, UBE2I, UBE2J1, UBE2J2, UBE2K, UBE2L3, UBE2L6, UBE2M, UBE2N, UBE2NL, UBE2O, UBE2Q1, UBE2Q2,
UBE2R2, UBE2S, UBE2T, UBE2U, UBE2V1, UBE2V2, UBE2W, UBE2Z, UBE3A, UBE3B, UBE3C, UBE3D, UBE4A, UBE4B, UBFD1, UBIAD1, UBL3, UBL4A, UBL4B, UBL5, UBL7, UBLCP1, UBN1, UBN2, UBOX5,
UBP1, UBQLN1, UBQLN2, UBQLN4, UBQLNL, UBR1, UBR2, UBR3, UBR4, UBR5, UBR7, UBTD1, UBTD2, UBTF, UBXN1, UBXN10, UBXN11, UBXN2A, UBXN2B, UBXN4, UBXN6, UBXN7, UCHL1, UCHL3, UCHL5,
UCK1, UCK2, UCKL1, UCMA, UCN, UCN3, UCP1, UCP2, UCP3, UEVLD, UFC1, UFD1, UFL1, UFM1, UFSP1, UFSP2, UGCG, UGDH, UGGT1, UGGT2, UGP2, UGT3A2, UGT8, UHMK1, UHRF2,
UIMC1, ULBP3, ULK1, ULK2, ULK3, ULK4, UMODL1-AS1, UMPS, UNC119, UNC119B, UNC13A, UNC13B, UNC13C, UNC13D, UNC45A, UNC45B, UNC50, UNC5A, UNC5B, UNC5C, UNC5CL, UNC5D, UNC80, UNC93A, UNC93B1,
UNG, UNK, UPB1, UPF1, UPF2, UPF3A, UPF3B, UPK1B, UPK2, UPK3A, UPK3B, UPP1, UPRT, UQCC1, UQCC2, UQCC3, UQCC4, UQCC5, UQCC6, UQCR10, UQCR11, UQCRB, UQCRC1, UQCRC2, UQCRFS1,
UQCRH, UQCRQ, URB1, URB2, URGCP, URI1, URM1, UROC1, UROD, UROS, USB1, USE1, USF1, USF2, USF3, USH1C, USH1G, USHBP1, USO1, USP1, USP10, USP11, USP12, USP13, USP14,
USP15, USP16, USP17L10, USP17L13, USP17L15, USP17L18, USP17L2, USP17L20, USP17L21, USP18, USP19, USP2, USP20, USP21, USP22, USP24, USP25, USP28, USP29, USP3, USP30, USP31, USP32, USP33, USP34,
USP35, USP36, USP37, USP38, USP39, USP4, USP40, USP42, USP43, USP44, USP45, USP46, USP47, USP48, USP49, USP5, USP53, USP54, USP6NL, USP7, USP8, USP9X, USP9Y, USPL1, UST,
UTP11, UTP14A, UTP14C, UTP15, UTP18, UTP20, UTP23, UTP25, UTP3, UTP4, UTP6, UTRN, UTS2, UTS2B, UTY, UVRAG, UVSSA, UXS1, UXT, VAC14, VAMP1, VAMP2, VAMP3, VAMP4, VAMP5,
VAMP7, VAMP8, VANGL1, VANGL2, VAPA, VAPB, VASH1, VASH2, VASP, VAT1, VAT1L, VAV1, VAV2, VAV3, VAX1, VBP1, VCAM1, VCAN, VCF1, VCF2, VCL, VCP, VCPIP1, VCPKMT, VCY1B,
VDAC1, VDAC2, VDAC3, VDR, VEGFA, VEGFB, VEGFD, VENTX, VEPH1, VEZF1, VEZT, VGF, VGLL4, VHL, VIL1, VILL, VIM, VIP, VIPAS39, VIPR1, VIRMA, VIT, VKORC1, VKORC1L1, VLDLR,
VMA12, VMA21, VMA22, VMAC, VMO1, VMP1, VNN1, VNN2, VNN3P, VOPP1, VPREB1, VPREB3, VPS13A, VPS13B, VPS13C, VPS13D, VPS16, VPS18, VPS25, VPS26A, VPS26B, VPS26C, VPS28, VPS29, VPS33A,
VPS33B, VPS35, VPS35L, VPS36, VPS37A, VPS37B, VPS37C, VPS39, VPS41, VPS45, VPS4A, VPS4B, VPS50, VPS51, VPS52, VPS53, VPS54, VPS72, VPS8, VPS9D1, VRK1, VRK2, VRK3, VSIG1, VSIG10,
VSIG4, VSIR, VSTM1, VSTM2A, VSTM4, VSTM5, VSX2, VTA1, VTI1A, VTI1B, VWA1, VWA2, VWA3A, VWA5A, VWA5B1, VWA8, VWC2, VWC2L, VWCE, VWF, VXN, WAC, WAPL, WARS1, WARS2,
WAS, WASF1, WASF2, WASF3, WASH4P, WASHC2A, WASHC3, WASHC4, WASHC5, WASL, WBP1, WBP11, WBP1L, WBP2, WBP4, WDCP, WDFY1, WDFY2, WDFY3, WDFY4, WDHD1, WDPCP, WDR1, WDR11, WDR12,
WDR13, WDR17, WDR18, WDR19, WDR20, WDR24, WDR25, WDR26, WDR27, WDR3, WDR33, WDR35, WDR36, WDR37, WDR4, WDR41, WDR43, WDR44, WDR45, WDR45B, WDR46, WDR47, WDR48, WDR5, WDR53,
WDR54, WDR55, WDR59, WDR5B, WDR6, WDR62, WDR64, WDR7, WDR70, WDR72, WDR73, WDR74, WDR75, WDR76, WDR77, WDR81, WDR82, WDR83, WDR83OS, WDR86, WDR87, WDR88, WDR89, WDR90, WDR91,
WDR93, WDSUB1, WDTC1, WEE1, WEE2, WFDC1, WFDC3, WFDC5, WFDC9, WFIKKN1, WFIKKN2, WFS1, WHAMM, WHRN, WIF1, WIPF1, WIPF2, WIPF3, WIPI1, WIPI2, WIZ, WLS, WNK1, WNK2, WNK4,
WNT10A, WNT10B, WNT11, WNT16, WNT2, WNT3A, WNT4, WNT7B, WNT9B, WRAP53, WRAP73, WRN, WRNIP1, WSB1, WSB2, WSCD1, WSCD2, WTAP, WWC1, WWC2, WWC3, WWOX, WWP1, WWP2, WWTR1,
XAB2, XAF1, XAGE2, XAGE3, XAGE5, XBP1, XCL1, XCL2, XCR1, XDH, XG, XIAP, XIRP1, XK, XKR3, XKR4, XKR6, XKR8, XKR9, XKRX, XPA, XPC, XPNPEP1, XPNPEP2, XPNPEP3,
XPO1, XPO4, XPO5, XPO6, XPO7, XPOT, XPR1, XRCC1, XRCC2, XRCC3, XRCC4, XRCC5, XRCC6, XRN1, XRN2, XRRA1, XTBD1, XXYLT1, XYLB, XYLT1, XYLT2, YAE1, YAF2, YAP1, YARS1,
YARS2, YBEY, YBX1, YBX3, YDJC, YEATS2, YEATS4, YES1, YG018, YI025, YI029, YIF1A, YIF1B, YIPF1, YIPF2, YIPF3, YIPF4, YIPF5, YIPF6, YIPF7, YJU2, YJU2B, YK004, YK019, YKT6,
YLPM1, YME1L1, YO026, YOD1, YPEL1, YPEL2, YPEL3, YPEL4, YPEL5, YQ037, YRDC, YS003, YTHDC1, YTHDC2, YTHDF1, YTHDF2, YU007, YWHAB, YWHAE, YWHAG, YWHAH, YWHAQ, YWHAZ, YY1, YY1AP1,
ZAP70, ZBED1, ZBED10P, ZBED11, ZBED2, ZBED3, ZBED4, ZBED5, ZBED8, ZBED8L, ZBP1, ZBTB1, ZBTB10, ZBTB11, ZBTB14, ZBTB16, ZBTB17, ZBTB18, ZBTB2, ZBTB20, ZBTB21, ZBTB22, ZBTB24, ZBTB25, ZBTB26,
ZBTB3, ZBTB33, ZBTB34, ZBTB35, ZBTB37, ZBTB38, ZBTB39, ZBTB4, ZBTB40, ZBTB41, ZBTB42, ZBTB43, ZBTB44, ZBTB45, ZBTB46, ZBTB47, ZBTB48, ZBTB49, ZBTB5, ZBTB6, ZBTB7A, ZBTB7B, ZBTB8A, ZBTB9, ZC2HC1A,
ZC2HC1B, ZC2HC1C, ZC3H10, ZC3H11A, ZC3H11D, ZC3H12A, ZC3H12C, ZC3H12D, ZC3H13, ZC3H14, ZC3H15, ZC3H18, ZC3H3, ZC3H4, ZC3H6, ZC3H7A, ZC3H7B, ZC3H8, ZC3HAV1, ZC3HAV1L, ZC3HC1, ZC4H2, ZCCHC10, ZCCHC14, ZCCHC17,
ZCCHC2, ZCCHC24, ZCCHC3, ZCCHC4, ZCCHC7, ZCCHC8, ZCCHC9, ZCRB1, ZCWPW1, ZCWPW2, ZDBF2, ZDHHC11, ZDHHC11B, ZDHHC12, ZDHHC13, ZDHHC14, ZDHHC16, ZDHHC17, ZDHHC18, ZDHHC19, ZDHHC2, ZDHHC20, ZDHHC21, ZDHHC23, ZDHHC24,
ZDHHC3, ZDHHC4, ZDHHC5, ZDHHC6, ZDHHC7, ZDHHC8, ZDHHC9, ZEB1, ZEB2, ZER1, ZFAND1, ZFAND2A, ZFAND2B, ZFAND3, ZFAND4, ZFAND5, ZFAND6, ZFAT, ZFC3H1, ZFHX2, ZFHX3, ZFHX4, ZFP1, ZFP14, ZFP28,
ZFP30, ZFP36, ZFP36L1, ZFP36L2, ZFP37, ZFP62, ZFP64, ZFP69, ZFP69B, ZFP90, ZFPL1, ZFPM1, ZFPM2, ZFR, ZFR2, ZFTRAF1, ZFX, ZFY, ZFYVE1, ZFYVE16, ZFYVE19, ZFYVE21, ZFYVE26, ZFYVE27, ZFYVE28,
ZG16B, ZGLP1, ZGPAT, ZGRF1, ZHX1, ZHX2, ZHX3, ZIC1, ZIC2, ZIC3, ZIK1, ZIM3, ZKSCAN1, ZKSCAN2, ZKSCAN3, ZKSCAN4, ZKSCAN5, ZKSCAN8, ZMAT1, ZMAT2, ZMAT5, ZMIZ1, ZMIZ2, ZMPSTE24, ZMYM2,
ZMYM3, ZMYM4, ZMYM5, ZMYM6, ZMYND10, ZMYND11, ZMYND19, ZMYND8, ZNF100, ZNF101, ZNF106, ZNF107, ZNF112, ZNF114, ZNF117, ZNF12, ZNF121, ZNF124, ZNF132, ZNF133, ZNF134, ZNF135, ZNF136, ZNF138, ZNF14,
ZNF140, ZNF141, ZNF142, ZNF143, ZNF146, ZNF148, ZNF154, ZNF155, ZNF157, ZNF16, ZNF160, ZNF165, ZNF169, ZNF17, ZNF174, ZNF175, ZNF18, ZNF180, ZNF181, ZNF182, ZNF184, ZNF185, ZNF189, ZNF19, ZNF195,
ZNF197, ZNF2, ZNF20, ZNF200, ZNF202, ZNF207, ZNF211, ZNF212, ZNF213, ZNF217, ZNF219, ZNF22, ZNF221, ZNF222, ZNF226, ZNF227, ZNF23, ZNF230, ZNF232, ZNF233, ZNF235, ZNF236, ZNF24, ZNF248, ZNF25,
ZNF251, ZNF254, ZNF256, ZNF263, ZNF264, ZNF266, ZNF267, ZNF268, ZNF273, ZNF274, ZNF275, ZNF276, ZNF277, ZNF28, ZNF280A, ZNF280B, ZNF280C, ZNF280D, ZNF281, ZNF282, ZNF286A, ZNF287, ZNF292, ZNF296, ZNF3,
ZNF30, ZNF300, ZNF302, ZNF304, ZNF317, ZNF318, ZNF319, ZNF32, ZNF320, ZNF322, ZNF324, ZNF326, ZNF329, ZNF331, ZNF333, ZNF335, ZNF337, ZNF33A, ZNF34, ZNF341, ZNF343, ZNF345, ZNF346, ZNF347, ZNF35,
ZNF354A, ZNF354B, ZNF354C, ZNF358, ZNF362, ZNF365, ZNF366, ZNF367, ZNF383, ZNF384, ZNF385A, ZNF385B, ZNF385D, ZNF391, ZNF394, ZNF395, ZNF396, ZNF397, ZNF398, ZNF404, ZNF407, ZNF408, ZNF410, ZNF414, ZNF415,
ZNF416, ZNF417, ZNF419, ZNF420, ZNF426, ZNF428, ZNF429, ZNF43, ZNF430, ZNF431, ZNF433, ZNF436, ZNF438, ZNF439, ZNF44, ZNF440, ZNF443, ZNF444, ZNF445, ZNF446, ZNF449, ZNF45, ZNF451, ZNF460, ZNF461,
ZNF462, ZNF467, ZNF468, ZNF470, ZNF471, ZNF473, ZNF474, ZNF48, ZNF480, ZNF483, ZNF484, ZNF485, ZNF487, ZNF490, ZNF493, ZNF496, ZNF497, ZNF500, ZNF501, ZNF502, ZNF503, ZNF506, ZNF507, ZNF510, ZNF511,
ZNF512, ZNF512B, ZNF513, ZNF514, ZNF516, ZNF518B, ZNF519, ZNF521, ZNF524, ZNF525, ZNF526, ZNF527, ZNF528, ZNF529, ZNF530, ZNF540, ZNF543, ZNF544, ZNF546, ZNF547, ZNF548, ZNF549, ZNF550, ZNF551, ZNF552,
ZNF554, ZNF555, ZNF557, ZNF558, ZNF559, ZNF561, ZNF562, ZNF563, ZNF565, ZNF566, ZNF567, ZNF569, ZNF57, ZNF570, ZNF571, ZNF573, ZNF574, ZNF575, ZNF576, ZNF577, ZNF579, ZNF580, ZNF581, ZNF583, ZNF584,
ZNF585A, ZNF586, ZNF587, ZNF589, ZNF592, ZNF593, ZNF594, ZNF595, ZNF596, ZNF597, ZNF598, ZNF599, ZNF600, ZNF605, ZNF606, ZNF607, ZNF608, ZNF609, ZNF610, ZNF611, ZNF613, ZNF614, ZNF615, ZNF618, ZNF619,
ZNF620, ZNF621, ZNF622, ZNF623, ZNF624, ZNF626, ZNF627, ZNF628, ZNF629, ZNF638, ZNF639, ZNF641, ZNF644, ZNF646, ZNF649, ZNF652, ZNF653, ZNF654, ZNF655, ZNF66, ZNF660, ZNF662, ZNF664, ZNF667, ZNF668,
ZNF669, ZNF670, ZNF671, ZNF672, ZNF674, ZNF675, ZNF677, ZNF678, ZNF680, ZNF682, ZNF684, ZNF687, ZNF688, ZNF689, ZNF69, ZNF692, ZNF695, ZNF696, ZNF7, ZNF70, ZNF700, ZNF701, ZNF703, ZNF704, ZNF706,
ZNF707, ZNF708, ZNF709, ZNF71, ZNF710, ZNF711, ZNF714, ZNF717, ZNF721, ZNF724, ZNF726, ZNF736, ZNF738, ZNF74, ZNF740, ZNF746, ZNF747, ZNF749, ZNF750, ZNF75A, ZNF75D, ZNF76, ZNF764, ZNF765, ZNF766,
ZNF768, ZNF770, ZNF773, ZNF775, ZNF776, ZNF777, ZNF778, ZNF780A, ZNF780B, ZNF782, ZNF783, ZNF784, ZNF786, ZNF787, ZNF789, ZNF79, ZNF790, ZNF791, ZNF792, ZNF799, ZNF8, ZNF80, ZNF800, ZNF804A, ZNF804B,
ZNF805, ZNF808, ZNF81, ZNF813, ZNF814, ZNF816, ZNF821, ZNF823, ZNF827, ZNF83, ZNF830, ZNF831, ZNF836, ZNF839, ZNF84, ZNF841, ZNF844, ZNF845, ZNF846, ZNF85, ZNF852, ZNF862, ZNF875, ZNF880, ZNF891,
ZNF90, ZNF91, ZNF92, ZNF93, ZNFX1, ZNG1A, ZNG1B, ZNG1E, ZNG1F, ZNHIT1, ZNHIT2, ZNHIT3, ZNHIT6, ZNRD2, ZNRF1, ZNRF2, ZNRF3, ZNRF4, ZP1, ZP2, ZP3, ZP4, ZPR1, ZRANB1, ZRANB2,
ZRANB3, ZRSR2, ZSCAN1, ZSCAN12, ZSCAN16, ZSCAN18, ZSCAN2, ZSCAN20, ZSCAN21, ZSCAN22, ZSCAN23, ZSCAN25, ZSCAN29, ZSCAN30, ZSCAN31, ZSCAN32, ZSCAN5A, ZSCAN5B, ZSCAN5C, ZSCAN9, ZSWIM1, ZSWIM2, ZSWIM5, ZSWIM6, ZSWIM7,
ZSWIM8, ZUP1, ZW10, ZWILCH, ZWINT, ZXDA, ZXDB, ZXDC, ZYG11B, ZYX, ZZEF1, ZZZ3

Gene set: Bone_marrow
